# interleukin-22 receptor activity

Organism: Sus scrofa
Source: Gene Ontology annotations
Aspect: molecular function
Evidence codes: IEA electronic annotation

Combining with interleukin-22 and transmitting the signal from one side of the membrane to the other to initiate a change in cell activity.

Genes annotated directly (2):
- IL22RA1 (interleukin 22 receptor subunit alpha 1): enables, IEA
- IL22RA2 (interleukin 22 receptor subunit alpha 2): enables, IEA

Identifier: GO:0042018
Synonyms: IL-22 receptor activity; IL-22R
Parent terms: is a cytokine receptor activity
